Organism: Homo sapiens
Source: Harmonizome dataset DGIdb Drug Targets 2026
Set type: drug
Association: protein-drug associations by data aggregation and curation
Measurement: association by data aggregation

Genes (11):
SCN10A, SCN7A, SCN11A, SCN3A, SCN4A, SCN2A, SCN8A, SCN1A, SCN9A, G6PD, SCN5A

Gene list: TETRACAINE
A benzoate ester in which 4-N-butylbenzoic acid and 2-(dimethylamino)ethanol have combined to form the ester bond; a local ester anaesthetic (ester caine) used for surface and spinal anaesthesia. (Chemical Entities of Biological Interest Ontology, CHEBI_9468)
Link: https://dgidb.org/results?searchType=drug&searchTerms=TETRACAINE
